Organism: Homo sapiens
Source: miEAA, GO Annotations indirect mature

microRNAs (13):
hsa-miR-101-3p hsa-miR-124-3p hsa-miR-15a-5p hsa-miR-15b-5p hsa-miR-16-5p hsa-miR-192-5p hsa-miR-195-5p hsa-miR-19a-3p hsa-miR-19b-3p hsa-miR-210-3p hsa-miR-215-5p hsa-miR-26b-5p hsa-miR-484

microRNA set: rRNA (adenine-N6,N6-)-dimethyltransferase activity (GO:0000179)
